Organism: Rattus norvegicus
Source: Rat Genome Database disease ontology annotations
Evidence codes: ISO sequence orthology

Genes annotated directly (1):
- Uchl1 (ubiquitin C-terminal hydrolase L1): ISO from OMIM; ISO from ClinVar PMID:10563640

Disease: hereditary spastic paraplegia 79B
A hereditary spastic paraplegia characterized by onset of spastic paraplegia and optic atrophy in the first decade of life that has material basis in homozygous or compound heterozygous mutation in the UCHL1 gene on chromosome 4p13.
Identifier: DOID:0112344
Synonyms: autosomal recessive spastic paraplegia 79B; early-onset progressive neurodegeneration-blindness-ataxia-spasticity syndrome; NDGOA; neurodegeneration with optic atrophy, childhood-onset; SPG79B
Parent terms: is a autosomal recessive disease; is a hereditary spastic paraplegia
